Organism: Homo sapiens
Source: Harmonizome dataset GeneRIF Biological Term Annotations
Set type: biological term
Association: gene-biological term associations from literature-supported statements describing functions of genes
Measurement: association by literature curation

Genes (12):
ACO1, FTH1, FTMT, HFE, HIF1A, SPHK1, SPPL2B, SRC, TERF2, TF, TFR2, TFRC

Gene set: tfr1
